UGUGCUU
Mus musculus, miEAA, miRBase Seed family mature

microRNAs (2):
mmu-miR-218-5p, mmu-miR-7002-3p
